Organism: Homo sapiens
Source: Enrichr library Jensen COMPARTMENTS
Set type: proteins located in a subcellular compartment
Resource: http://compartments.jensenlab.org/

Genes (9):
RAB7A VPS39 VPS8 TGFBRAP1 RAB5A VTI1B VPS18 USE1 NSF

Gene set: Vacuolar HOPS complex
